GO term: autolysosome lumen
Species: Mus musculus
Database: Gene Ontology annotations
Description: The volume that is enclosed within the autolysosome single-membrane.
Identifier: GO:0120282
Parent terms: is a vacuolar lumen; part of autolysosome
Aspect: cellular component
Evidence codes: IMP mutant phenotype

Genes annotated directly (1):
- Gaa (glucosidase, alpha, acid): is active in, IMP PMID:9668092
